microRNA set: MGAT1
Species: Homo sapiens
Database: miEAA, miRTarBase mature

microRNAs (19):
hsa-miR-5691, hsa-miR-432-5p, hsa-miR-4430, hsa-miR-3135b, hsa-miR-504-3p, hsa-miR-3652, hsa-miR-6499-3p, hsa-miR-186-3p, hsa-miR-122-5p, hsa-miR-6805-3p, hsa-miR-548av-5p, hsa-miR-8054, hsa-miR-1278, hsa-miR-3973, hsa-miR-5698, hsa-miR-143-5p, hsa-miR-5004-3p, hsa-miR-3194-3p, hsa-miR-548k
